# PERINDOPRIL

Organism: Homo sapiens
Source: DGIdb

Targets (5):
- ACE (angiotensin I converting enzyme): inhibitor; ChEMBL, GuideToPharmacology, PharmGKB, TEND, TTD, TdgClinicalTrial
- AGTR1 (angiotensin II receptor type 1): PharmGKB
- BDKRB1 (bradykinin receptor B1): PharmGKB
- G6PD (glucose-6-phosphate dehydrogenase): PharmGKB
- TRIB3 (tribbles pseudokinase 3): PharmGKB
